microRNA set: mir-150
Organism: Sus scrofa
Source: miEAA, miRBase Family precursor

microRNAs (2):
ssc-mir-150-2, ssc-mir-150-1
